acylglycerol catabolic process
Saccharomyces cerevisiae S288C, Gene Ontology annotations

The chemical reactions and pathways resulting in the breakdown of acylglycerol, any mono-, di- or triester of glycerol with (one or more) fatty acids.

Identifier: GO:0046464
Synonyms: acylglycerol breakdown; acylglycerol catabolism; acylglycerol degradation
Parent terms: is a acylglycerol metabolic process; is a neutral lipid catabolic process; is a glycerolipid catabolic process
Child terms with annotated genes: triglyceride catabolic process (7)
Aspect: biological process
Evidence codes: IBA biological aspect of ancestor

Genes annotated directly (1):
- LDH1 (triacylglycerol lipase): involved in, IBA

Further genes annotated to more specific terms (7):
AYR1 LPX1 TGL2 TGL3 TGL4 YJU3 YPR147C
